Relations of Homo sapiens FHDC1 in MSigDB transcription factor motif sets, through Pathway Commons

FHDC1 has its expression controlled by ESRRA; FOXA1; POU1F1; PTF1A; RORA; TP53.